# Micropyle

Organism: Homo sapiens
Source: Harmonizome dataset COMPARTMENTS Text-mining Protein Localization Evidence Scores 2025
Set type: cellular component
Association: protein-cellular component associations from automated text-mining of biomedical literature
Measurement: association by text-mining

An external encapsulating structure part of the chorion. A single cone-shaped specialization that forms an opening in the chorion that allows sperm entry into the egg prior to fertilization. (Gene Ontology, GO_0070825)

Genes (540):
MYB, GUSB, DCST2, SPACA4, LGALS4, ZP2, ESF1, DCST1, SPACA6, MLEC, RB1, AGL, MANBA, TBL1XR1, IZUMO1, OPN1LW, H2BC21, ZP4, TNFRSF10B, SEC14L4, ZFP62, FUCA2, ZP3, B3GALT4, AGO4,
SFRP4, IL4I1, HBS1L, UROD, ADCY10, DNAJC22, B3GALNT1, CALM3, FUCA1, TMEM95, ORC3, CALML6, CALML4, CALML3, CALML5, ABI3, PTAR1, ARMC1, FBF1, WWTR1, IRF2-DT, HSPA4, MIDN, CILK1, SLC48A1,
UGT3A2, PARD3, MSMB, PYDC1, ISYNA1, UGT3A1, KRT76, ZER1, CPNE1, THOC3, LAX1, PTBP1, MAP2K5, BCKDHA, GZMK, NAA15, LIN9, LHCGR, POU1F1, ST6GALNAC4, PPP2R3C, PPP4R1, RPL18, TGFA, PRODH,
PRH1, ANXA2, GNRH1, H3-4, PRH2, H3-3B, CCDC54, DDX49, WDFY2, FAM220A, ALDH5A1, IZUMO1R, KDELR1, CDH17, SRRT, H3-7, RBM8A, BRD1, H3-5, CCNL2, AMY2B, NFYB, TBCC, UPB1, ZPBP,
EBF2, RAP2A, REC8, LPGAT1, FSCN1, GATD3, AMY1B, FST, ACSL6, MAPK4, PEBP1, AMY2A, AP1G2, EGFR, PSTK, NR0B2, ZNF346, DAZL, DOLK, KLK11, NAT8, MITF, SKP1, PFN3, KITLG,
PIGU, PLCZ1, ADM2, AGO1, FAT2, FNTA, SAV1, SPAG4, RAB11A, PHC3, TXN2, EIF4A1, TSPAN16, HSD17B6, B3GAT2, PGBD2, DBT, PFN4, LARP6, CRISP1, CEP57, GIPC1, ALG11, PNPO, FZR1,
XG, ADAM2, CENPA, MYLK, EFS, TUB, SCAMP3, TRIM25, WIPF1, FSHR, GNRH2, ST3GAL6, ZBTB22, SFMBT1, ASTL, MATK, GNPNAT1, GAPDH, ANKRD49, PFN1, MAPK6, ACOX1, RPL32, FGR, ATP11C,
ACER1, ABAT, CMKLR2, APPL2, OSBPL2, SLC39A9, VPS45, EPHB2, PTK2B, NSUN5, NOA1, PAQR7, SNRK, CUL1, EIF3G, TFDP3, FAM170A, RGL2, NUCB1, ACR, H2AC19, PSMD5, TMPRSS12, ARF4, SRF,
KLHL23, ACSL1, MED28, CD200, NT5C1A, GLRX, BICD1, ACER2, PIWIL4, CAPRIN1, LELP1, PPA1, PIWIL1, SLCO6A1, TEX14, ALG10B, EID3, MT1E, RAB5A, SSNA1, PATE4, WBP11, LRR1, PADI1, ALPP,
H2AC20, DENND2B, TCF23, POTEF, OOSP1, ADH1A, CRISP2, SYCP2, CATSPER1, EGF, MISP, OVCH2, TENT2, MPZ, NDUFAB1, MATN1, SPINK2, JUN, NECTIN3, GCNA, EBF1, SPO11, RAC2, TECTA, STK24,
TEX101, TRIB1, HDAC8, CHIC2, USP26, RCN1, TUBA3E, FYN, SUN1, TUBAL3, PPP3R2, ANGEL1, SCRIB, SUN2, DICER1, ADM5, APEX1, GRINA, MAGEB1, HFM1, PPIG, EXOC8, MAPKAP1, CDC42, SNRPA1,
DPP9, CD55, SLC9A4, KISS1R, ZFP36L2, TERF1, KLHL18, TASP1, ESPL1, PLEKHB1, DNMT1, FDXR, FOXL3, NAPSA, PXT1, CRY1, PATJ, MCU, AGTPBP1, DSTN, KLHL5, CNNM2, SLC50A1, LAP3, TUBA3D,
CROCC, TUBA8, SCAMP2, PRDM16, CTNNB1, ABR, CHORDC1, TMC7, TARS1, CHD7, GOLPH3, PCSK5, SMARCA2, GNB2, TBL1X, ATP6V0A2, HOXA7, ACAP3, LOC102724560, TUBA4A, SLC9D1, PIGT, NR6A1, SLC39A6, SLC1A5,
TAC4, MYC, DEGS1, SPRR4, CSE1L, MAP3K4, PRSS37, TXNDC8, NOP2, MSH5, MEA1, MEX3D, PRM2, NIT2, ALYREF, ST8SIA4, GH2, GPAA1, AQP7, CD9, OCSTAMP, PRSS55, TULP2, CHD3, PAQR8,
EVA1A, RAD51, TCHHL1, SUCLG2, FIGLA, TUBA1C, ERCC3, ZNF385D, DNAH8, PKLR, KCNK6, EEF1A1, MTR, LIPI, GAPT, POP7, IZUMO2, PIEZO1, PER1, PELI3, CNGA1, IFT122, CYREN, CYGB, PXDN,
SMARCA1, H2AZ2, AGFG1, MBTPS1, TUBA1B, AGPAT3, HPGDS, PXDNL, SPRTN, FBXO7, KCNU1, MOGS, PELI2, MSH4, GAD1, INVS, CRY2, DNAI7, GALK2, NUP107, TDRD7, PHGDH, TEX11, H3C13, MEST,
SSRP1, NSMCE4A, AGO3, PRSS41, RBX1, CEL, ERVW-1, TMPRSS9, NFYC, HSPG2, HAPLN1, GLB1, XPO1, BCL2L13, AQP8, SLCO2A1, THRA, KLK15, YAP1, SLC12A9, TAAR9, RPLP2, UGP2, CETN1, PAGE1,
N4BP2, NANOS3, EDF1, NME2, NANOS2, TM2D3, SOAT2, PLCD1, MUS81, UBD, DNAJB7, CYLC1, PRPF40A, PEG3, CDC6, LRRC8D, CCDC62, RBPJ, PAEP, DET1, CTSH, GIMAP2, CELF6, SMARCA5, FLNB,
ANAPC11, OR6C2, SLC39A10, AQP3, ANO1, AP1M1, EME1, DCSTAMP, GIGYF1, BMP15, H3C7, PVR, PLAUR, MDN1, SMPDL3A, TNP2, KCNC4, EEF1A2, FSHB, TUBA1A, BMP8A, H1-1, CCDC42, HSPA2, ERI3,
NHS, SPEM1, DRC5, RBPMS2, TAGLN3, PIGK, PLG, LPAR6, CPNE5, ERMP1, TYSND1, MACF1, KLC3, MAP2K1, SERPINF2, SUPT7L, PDILT, DEFB126, KLHL10, NRG2, PMFBP1, DCTN2, PGRMC2, SERTAD2, KRT75,
PTGS1, PALS1, KISS1, SLC24A4, RPS16, CPTP, MAP4K4, CRISP3, CNIH3, SLC39A1, HS3ST5, RALGDS, GABBR1, VPS72, TFAP2A, EXOC6, NLRP2B, TXNDC2, CARNS1, MTARC2, ADGRL3, PDSS1, EXOC4, SETD4, DNER,
FANCM, CEP112, DR1, SKIC8, ZFP90, IDS, GTF2B, ARHGDIA, ACSL5, MYH14, TIPE3, RPS7, SLC43A3, WDR35, CCNB1

Link: http://amigo.geneontology.org/amigo/term/GO:0070825
